Set: EPM2A
Organism: Homo sapiens
Source: Harmonizome dataset Pathway Commons Protein-Protein Interactions
Set type: interacting protein
Association: protein-protein associations from low-throughput or high-throughput protein-protein interaction data
Measurement: association by data aggregation
epilepsy, progressive myoclonus type 2A, Lafora disease (laforin). This gene encodes a dual-specificity phosphatase that associates with polyribosomes. The encoded protein may be involved in the regulation of glycogen metabolism. Mutations in this gene have been associated with myoclonic epilepsy of Lafora. Alternative splicing results in multiple transcript variants. [provided by RefSeq, Jul 2008] (NCBI Entrez Gene Database, 7957)
Link: http://www.ncbi.nlm.nih.gov/gene/7957

Genes (19):
- EPM2AIP1 (EPM2A interacting protein 1)
- GSK3B (glycogen synthase kinase 3 beta)
- GYG1 (glycogenin 1)
- GYG2 (glycogenin 2)
- GYS1 (glycogen synthase 1)
- HSPA5 (heat shock protein family A (Hsp70) member 5)
- MAX (MYC associated transcriptional regulator X)
- MYC (MYC proto-oncogene, bHLH transcription factor)
- NFU1 (NFU1 iron-sulfur cluster scaffold)
- NHLRC1 (NHL repeat containing E3 ubiquitin protein ligase 1)
- PPP1R3C (protein phosphatase 1 regulatory subunit 3C)
- PPP1R3D (protein phosphatase 1 regulatory subunit 3D)
- PRKAA1 (protein kinase AMP-activated catalytic subunit alpha 1)
- PRKAA2 (protein kinase AMP-activated catalytic subunit alpha 2)
- PRKAB2 (protein kinase AMP-activated non-catalytic subunit beta 2)
- STUB1 (STIP1 homology and U-box containing protein 1)
- TAF1 (TATA-box binding protein associated factor 1)
- UBC (ubiquitin C)
- UBE2D1 (ubiquitin conjugating enzyme E2 D1)
